# citrullination

Organism: Homo sapiens
Source: Harmonizome dataset GeneRIF Biological Term Annotations
Set type: biological term
Association: gene-biological term associations from literature-supported statements describing functions of genes
Measurement: association by literature curation

Genes (15):
- CAMP (cathelicidin antimicrobial peptide)
- CXCL8 (C-X-C motif chemokine ligand 8)
- ENO1 (enolase 1)
- ENO2 (enolase 2)
- GSK3B (glycogen synthase kinase 3 beta)
- H3C14 (H3 clustered histone 14)
- H4C16 (H4 histone 16)
- HSPD1 (heat shock protein family D (Hsp60) member 1)
- ING4 (inhibitor of growth family member 4)
- MBP (myelin basic protein)
- PADI2 (peptidyl arginine deiminase 2)
- PADI4 (peptidyl arginine deiminase 4)
- SERPINC1 (serpin family C member 1)
- TP53 (tumor protein p53)
- TUBB (tubulin beta class I)
